Organism: Gallus gallus
Source: miEAA, GO Annotations indirect mature

microRNAs (1):
gga-miR-365-3p

microRNA set: B cell activation (GO:0042113)
